Organism: Homo sapiens
Source: Probes & Drugs

Targets (6):
- FLNA (filamin A): biochemical pActivity 5.0
- MMP1 (matrix metallopeptidase 1): biochemical pActivity 7.37
- MMP13 (matrix metallopeptidase 13): biochemical pActivity 9.05
- MMP3 (matrix metallopeptidase 3): biochemical pActivity 7.64
- MMP7 (matrix metallopeptidase 7): biochemical pActivity 6.03
- MMP9 (matrix metallopeptidase 9): biochemical pActivity 9.05

Compound: MMP-9/MMP-13 Inhibitor I
